Transcription factor: DMBX1 (diencephalon/mesencephalon homeobox 1)
Species: Homo sapiens
Database: ChEA3 tissue library, lymphatic
Content: genes co-expressed with the factor in samples of this tissue

Co-expressed genes (300):
KLK11, CTCFL, HHLA1, GABRP, ATXN3, PRKCI, KLK10, LRRK1, ALOX12P2, RP11-112L18.1, CLDN3, RP11-23E10.4, EPHX3, LRRTM1, TMEM41A, TNNI3, LEMD1, DPEP3, LYPD6B, M1AP, RP11-64D22.5, DAPL1, PARD6B, RP13-644M16.1, POU2F3,
SLC34A2, PTGR2, STAC2, SCGB3A2, C1QL4, CHEK2P3, SCGB2A1, PCDHA10, OR7E28P, KLK8, SPINT2, MTND5P35, LAMC2, H1-1, OR7E89P, MARVELD3, FXYD4, SLC6A20, SLC9A4, VSNL1, PODNL1, MAGEA10, MTND5P30, SAMD12, OR2W1,
CLDN4, LDLRAD1, MEIOC, BNIP3P28, HAP1, NWD1, IZUMO2, IFT22, BCL2L15, KCNA7, ROS1, RP11-17M15.4, MTCYBP5, LARP4B, MTND5P27, RP11-126O22.6, ESRP1, TMC4, ZNF738, UPK3B, RP11-14I2.2, CATSPERG, AL353898.1, CTC-235G5.2, RP11-382D8.5,
DCAKD, BORCS8, AVPR1B, ZNF157, FBXO36, LDHBP1, MTND5P9, RPS2P45, IGKV1-12, TMEM130, AGBL4, RP11-503N18.5, CHST6, FUT2BP, CFAP107, SLC28A3, SLC19A4P, MTPAP, CCDC120, RP11-77H9.1, MRPS17P1, ITGB6, IGHVII-30-43, PROSER3, CTB-159G17.3,
KLK7, PRSS37, MECOM, TMEM52B, RP11-531F16.3, NPFFR1, MAP3K13, BEND2, OR5AZ1P, DIRAS2, TPGS2, NPAP1P2, STK35, KCNMB2, RP5-1000K24.2, PLAGL2, AC002075.3, PCDHA6, SLC2A1, PPP5D1P, TMPRSS4, NBR2, AC074019.2, GSTT4, CYP4A27P,
RP11-566K19.12, MTCO3P8, IGLV3-27, GGT6, RP11-570L14.1, OR5D17P, STPG1, MGC2752, RP11-126O22.3, VTCN1, FLJ42102, AQP6, INHBA, RTBDN, RP11-586D19.1, CCN6, TMPRSS11BNL, KCTD1, ESR1, VIM2P, AC012454.4, LMNTD1, MTCO1P55, CRABP2, KIF6,
RP11-507K12.1, CTC-539A10.7, ADGRF1, MTCO1P12, ZNF585A, CEP89, AC016712.1, CTD-2542C24.2, SLC25A21, AP000349.1, AP000349.2, PCDHGC4, CEACAM22P, FAM47E, ISG20L2, RP13-644M16.5, PAAF1, RP11-307A17.2, RP11-8L18.2, PSMD10P2, C6orf132, RPL29P25, ZKSCAN3, RHBG, MRPL35P1,
AL645728.1, CFAP97D1, RIPPLY3, OR7E94P, SYNGR2, ABHD12B, FRRS1L, NPAP1P3, DEFB4B, LRRD1, MOBP, CYP4F8, MTCO2P18, RP3-399J4.1, NCCRP1, PAX8, RP11-44D5.1, PTK6, DSP, ZNF674, SAG, SPATA31C1, ARHGAP42P5, MROH7, RP11-730A19.5,
MTND1P30, CDK16, CSPG4P12, FOXI3, RP11-603J24.9, EFNA4, PCDHGA5, AC005176.2, PDE6A, CALB1, SLC28A2, SCAMP2, RP11-597G23.1, NYAP2, FGFR2, BNIP3P37, OR10C1, RBM22P2, HYKK, MTFMT, RNFT2, S1PR2, PCDHB1, RP11-216M21.1, AC110926.4,
PDE11A, TERB1, PORCN, SYT17, FFAR4, BOLL, PTGS1, ZNG1B, CNKSR1, CRX, TFAP2C, PCDHA11, RP11-310N16.1, NLRP2, RP11-266I3.1, MTCO3P21, MUC16, RNF222, FUT2, SLC5A5, RNMT, FBXO48, FUT3, EIF3EP2, IGHVII-44-3,
RP11-809N15.3, SMR3A, FOXL2NB, RP11-209M4.1, LRRC37A5P, SLCO1A2, HINFP, EMX2, RP11-126O22.9, NECTIN4, KCNK15, CASP2, MTATP6P9, AADACL3, YWHAQP5, KMT2C, RP13-198D9.4, AK7, PROM2, CFAP206, AL365202.1, RPL39L, RP11-365F18.3, LAPTM4B, RP11-339B9.1,
C2orf81, XPNPEP3, RP11-629O19.1, E2F6P4, CA6, GPR12, RAP1AP, PPP1R14C, AF111168.1, CYP3A43, ELOF1, SNX31, WNT9B, B3GNT6, PMCHL1, CFAP221, RP11-260N14.1, SMIM22, RHPN2, LRTOMT, ZNF8, LRRC15, CACNG8, RPLP0P2, AC073065.3
